# cell quiescence (GO:0044838)

Organism: Mus musculus
Source: miEAA, GO Annotations indirect mature

microRNAs (44):
mmu-miR-107-3p, mmu-miR-1199-5p, mmu-miR-130a-3p, mmu-miR-130b-3p, mmu-miR-136-5p, mmu-miR-149-5p, mmu-miR-15a-5p, mmu-miR-17-5p, mmu-miR-181a-5p, mmu-miR-186-5p, mmu-miR-1948-3p, mmu-miR-195a-5p, mmu-miR-19b-3p, mmu-miR-205-5p, mmu-miR-223-3p, mmu-miR-24-3p, mmu-miR-26a-5p, mmu-miR-301a-3p, mmu-miR-301b-3p, mmu-miR-3061-5p, mmu-miR-3098-5p, mmu-miR-30e-5p, mmu-miR-3100-5p, mmu-miR-324-3p, mmu-miR-340-5p,
mmu-miR-344d-3p, mmu-miR-344e-3p, mmu-miR-34b-5p, mmu-miR-34c-5p, mmu-miR-3968, mmu-miR-410-3p, mmu-miR-450b-3p, mmu-miR-452-3p, mmu-miR-466d-5p, mmu-miR-466i-5p, mmu-miR-466k, mmu-miR-466l-5p, mmu-miR-5101, mmu-miR-5107-5p, mmu-miR-590-3p, mmu-miR-712-5p, mmu-miR-721, mmu-miR-743a-3p, mmu-miR-743b-3p
